# increased hemangiosarcoma incidence

Organism: Mus musculus (genes given as human orthologs)
Source: Harmonizome dataset MPO Gene-Phenotype Associations
Set type: phenotype
Association: gene-phenotype associations from phenotyping studies of knockout mice
Measurement: association by various assays depending on phenotype

Genes (24):
- ATAD5 (ATPase family AAA domain containing 5)
- BUB1B (BUB1 mitotic checkpoint serine/threonine kinase B)
- CDKN1A (cyclin dependent kinase inhibitor 1A)
- CDKN2A (cyclin dependent kinase inhibitor 2A)
- CDKN2C (cyclin dependent kinase inhibitor 2C)
- FLT3 (fms related receptor tyrosine kinase 3)
- FOXO3 (forkhead box O3)
- HTATIP2 (HIV-1 Tat interactive protein 2)
- KRAS (KRas proto-oncogene, GTPase)
- MAD1L1 (mitotic arrest deficient 1 like 1)
- MET (MET proto-oncogene, receptor tyrosine kinase)
- MSH2 (mutS homolog 2)
- PINX1 (PIN2 (TERF1) interacting telomerase inhibitor 1)
- PRDM2 (PR/SET domain 2)
- PRDX1 (peroxiredoxin 1)
- PRKAR1A (protein kinase cAMP-dependent type I regulatory subunit alpha)
- PTCH1 (patched 1)
- TNK1 (tyrosine kinase non receptor 1)
- TP53 (tumor protein p53)
- TP53BP2 (tumor protein p53 binding protein 2)
- TP73 (tumor protein p73)
- TSC1 (TSC complex subunit 1)
- TSC2 (TSC complex subunit 2)
- TUSC2 (tumor suppressor 2, mitochondrial calcium regulator)

Link: http://www.informatics.jax.org/searches/Phat.cgi?id=MP:0003667
